Gene list: MP:0005311 abnormal circulating amino acid level
Species: Mus musculus
Database: Enrichr library MGI Mammalian Phenotype 2017
Set type: genes associated with a phenotype

Genes (56):
- Acad8 (acyl-Coenzyme A dehydrogenase family, member 8)
- Acads (acyl-Coenzyme A dehydrogenase, short chain)
- Agxt2 (alanine-glyoxylate aminotransferase 2)
- Dao (D-amino acid oxidase)
- Arg1 (arginase, liver)
- Arg2 (arginase type II)
- Asl (argininosuccinate lyase)
- Ass1 (argininosuccinate synthetase 1)
- Atg3 (autophagy related 3)
- Atg5 (autophagy related 5)
- Atg7 (autophagy related 7)
- Atp8a2 (ATPase, aminophospholipid transporter-like, class I, type 8A, member 2)
- Bcat2 (branched chain aminotransferase 2, mitochondrial)
- Bckdk (branched chain ketoacid dehydrogenase kinase)
- Cav1 (caveolin 1, caveolae protein)
- Cbs (cystathionine beta-synthase)
- Cdo1 (cysteine dioxygenase 1, cytosolic)
- Cltrn (collectrin, amino acid transport regulator)
- Cth (cystathionine gamma lyase)
- Dbt (dihydrolipoamide branched chain transacylase E2)
- Ddah1 (dimethylarginine dimethylaminohydrolase 1)
- Eif2ak4 (eukaryotic translation initiation factor 2 alpha kinase 4)
- Ercc2 (excision repair cross-complementing rodent repair deficiency, complementation group 2)
- Fah (fumarylacetoacetate hydrolase)
- Gclm (glutamate-cysteine ligase, modifier subunit)
- Gnmt (glycine N-methyltransferase)
- Hnf1a (HNF1 homeobox A)
- Klf15 (Kruppel-like transcription factor 15)
- Lamp2 (lysosomal-associated membrane protein 2)
- Ldlr (low density lipoprotein receptor)
- Mat1a (methionine adenosyltransferase 1A)
- Mmut (methylmalonyl-Coenzyme A mutase)
- Mtr (5-methyltetrahydrofolate-homocysteine methyltransferase)
- Mtrr (5-methyltetrahydrofolate-homocysteine methyltransferase reductase)
- Nags (N-acetylglutamate synthase)
- Ndufs4 (NADH:ubiquinone oxidoreductase core subunit S4)
- Otc (ornithine transcarbamylase)
- Pah (phenylalanine hydroxylase)
- Pck1 (phosphoenolpyruvate carboxykinase 1, cytosolic)
- Pdk4 (pyruvate dehydrogenase kinase, isoenzyme 4)
- Pemt (phosphatidylethanolamine N-methyltransferase)
- Ggt1 (gamma-glutamyltransferase 1)
- Ppm1k (protein phosphatase 1K (PP2C domain containing))
- Prodh (proline dehydrogenase)
- Pts (6-pyruvoyl-tetrahydropterin synthase)
- Rgn (regucalcin)
- Rraga (Ras-related GTP binding A)
- Shmt1 (serine hydroxymethyltransferase 1 (soluble))
- Slc16a10 (solute carrier family 16 (monocarboxylic acid transporters), member 10)
- Slc25a4 (solute carrier family 25 (mitochondrial carrier, adenine nucleotide translocator), member 4)
- Slc38a3 (solute carrier family 38, member 3)
- Slc43a2 (solute carrier family 43, member 2)
- Slc7a11 (solute carrier family 7 (cationic amino acid transporter, y+ system), member 11)
- Slc7a9 (solute carrier family 7 (cationic amino acid transporter, y+ system), member 9)
- Spr (sepiapterin reductase)
- Tdo2 (tryptophan 2,3-dioxygenase)
